Organism: Candida albicans SC5314
Source: Gene Ontology annotations
Aspect: molecular function
Evidence codes: IBA biological aspect of ancestor

Genes annotated directly (2):
- CAALFM_C207250CA (uncharacterized protein): enables, IBA
- HQD2: enables, IBA

Further genes annotated to more specific terms (23):
YHB1 CAALFM_C111530CA CAALFM_C303570CA CAALFM_C402570CA CAALFM_C402690WA CAALFM_C502920WA YHB5 CAALFM_C302070CA CAALFM_C103870CA CDG1 YHB4 CAALFM_C201540WA CAALFM_CR05440WA CAALFM_C111100WA CAALFM_C305640WA OFD1 CAALFM_C206350CA CAALFM_C500800CA CAALFM_C202230CA CAALFM_C704310CA CAALFM_C105750CA CAALFM_C400260WA CAALFM_CR08310CA

GO term: dioxygenase activity
Catalysis of the incorporation of both atoms of molecular oxygen (O2) into the substrate.
Identifier: GO:0051213
Parent terms: is a oxidoreductase activity
Child terms with annotated genes: oxidoreductase activity, acting on single donors with incorporation of molecular oxygen, incorporation of two atoms of oxygen (7); 2-oxoglutarate-dependent dioxygenase activity (13); oxidoreductase activity, acting on paired donors, with incorporation or reduction of molecular oxygen, NAD(P)H as one donor, and incorporation of two atoms of oxygen into one donor (5)
